Organism: Homo sapiens
Source: miEAA, NPInter precursor

microRNAs (3):
hsa-mir-181d, hsa-mir-181c, hsa-mir-6838

microRNA set: CDKN2AIP
